GO term: alanyl-tRNA aminoacylation
Species: Rattus norvegicus
Database: Gene Ontology annotations
Description: The process of coupling alanine to alanyl-tRNA, catalyzed by alanyl-tRNA synthetase. The alanyl-tRNA synthetase is a class-II synthetases. The activated amino acid is transferred to the 3'-OH group of an alanine accetping tRNA.
Identifier: GO:0006419
Parent terms: is a tRNA aminoacylation for protein translation
Child terms with annotated genes: mitochondrial alanyl-tRNA aminoacylation (1)
Aspect: biological process
Evidence codes: IBA biological aspect of ancestor; IDA direct assay; IEA electronic annotation; ISO sequence orthology

Genes annotated directly (3):
- Aars2 (alanyl-tRNA synthetase 2, mitochondrial): involved in, IEA
- Aarsd1 (alanyl-tRNA synthetase domain containing 1): involved in, IEA
- Aars1 (alanyl-tRNA synthetase 1): acts upstream of or within, ISO | involved in, IDA PMID:2040280; IEA; IBA; ISO
